Organism: Homo sapiens
Source: MSigDB 2026.2.Hs, KEGG MEDICUS pathways

Members (16):
- PCDH8 (protocadherin 8)
- CREBBP (CREB binding lysine acetyltransferase)
- CSNK1A1L (casein kinase 1 alpha 1 like)
- EP300 (EP300 lysine acetyltransferase)
- PCDH10 (protocadherin 10)
- LEF1 (lymphoid enhancer binding factor 1)
- TCF7 (transcription factor 7)
- TCF7L2 (transcription factor 7 like 2)
- CSNK1A1 (casein kinase 1 alpha 1)
- PCDH18 (protocadherin 18)
- TCF7L1 (transcription factor 7 like 1)
- PCDH20 (protocadherin 20)
- APC2 (APC regulator of Wnt signaling pathway 2)
- APC (APC regulator of Wnt signaling pathway)
- CTNNB1 (catenin beta 1)
- GSK3B (glycogen synthase kinase 3 beta)

Set: KEGG_MEDICUS_REFERENCE_DELTAPCDH8_10_18_20_TO_WNT_SIGNALING
Pathway Definition from KEGG: PCDH8/10/18/20 -> (GSK3B+APC+CSNK1A1) -| CTNNB -> (TCF/LEF+CBP). deltaPCDH8/10/18/20 to Wnt signaling. Pathway ID: N02003. Pathway type: Reference. Pathway class: nt06549 Cadherin signaling.
Exact source: N02003
